# antennal lobe glomerulus DP1m

Organism: Drosophila melanogaster
Source: Alliance of Genome Resources curated wild-type expression

DP1 glomerulus medial to DP1l and lateral to DM1.

Genes expressed here (2):
- Ir64a (Ionotropic receptor 64a): (adult stage, in situ reporter) PMID:21085119; (adult stage, in situ reporter) PMID:21940430; 1 more
- Ir8a (Ionotropic receptor 8a): (adult stage, in situ reporter) PMID:23804096

Identifier: FBbt:00007097
Synonyms: antennal lobe glomerulus DP1 medial compartment; DP1m
Parent terms: is a antennal lobe glomerulus DP1; is a adult olfactory antennal lobe glomerulus
